# GO0032781 positive regulation of atpase activity

Organism: Mus musculus
Source: miEAA, miRWalk GO mature

microRNAs (7):
mmu-miR-124-3p, mmu-miR-9-5p, mmu-miR-324-3p, mmu-miR-181a-5p, mmu-miR-7b-5p, mmu-miR-31-5p, mmu-miR-362-5p
